# protein localization to chromatin (GO:0071168)

Organism: Caenorhabditis elegans
Source: WormEnrichr library GO Biological Process GeneRIF
Set type: genes linked to the term through PubMed papers that mention both

Genes (35):
sop-2, tank-1, emr-1, npp-19, mdf-1, his-3, end-1, htp-3, msp-51, lin-8, npp-5, tam-1, hcp-3, him-5, knl-2, lin-3, plp-1, hsp-16.2, lem-3, lex-1, unc-84, pot-1, baf-1, lmn-1, lin-35,
lin-53, hpl-2, lin-15A, sun-1, snpc-4, dpy-30, zfp-1, lin-13, lin-56, scc-3
